Set: T69-Brown-Adipose Male 1W
Species: Rattus norvegicus
Database: Enrichr library MoTrPAC 2023
Set type: genes responding to endurance training in rat tissues
Resource: https://motrpac-data.org/

Up-regulated or higher (53):
2610318N02Rikl, AABR07000411.1, AABR07001392.1, AABR07028446.1, AABR07044001.4, AABR07049918.1, AABR07055864.2, AABR07070456.1, AC096301.1, AC103090.1, AC133316.1, Adamts3, Asxl3, Bend5, Ccdc162, Ccr9, Cd19, CD209, Cep170, Cpne4, Cracr2b, Faim2, Frmpd1, Gns, Grem1,
Hist1h2af, Hsd17b14, Khdc3, Lta, Ly49i4, Marchf1, Mchr1, Mmp3, Mtus2, Npas4, Pak6, Pcdh9, Phyhip, Rab15, Rps15al4, Setd3, Shc4, Slc2a3, Slc35f2, Slc46a2, Slc7a11, Slpi-ps1, Smad9, Tal2, Tigd4,
Tmem163, Ttll9, Tub

Down-regulated or lower (26):
AABR07024593.2, AABR07039336.2, AABR07055844.1, Ago4, Ankrd66, Cfap52, Clspn, Dmrtc2, Dnaaf1, Ehf, H3c13, H3cl, Hmgb2-ps6, Inpp5b, Kcnh6, Large2, LOC102555924, LOC103690064, Ly49s6, Mcoln2, Pou2f2, Rnf151, Sh2d1b, Spatc1l, Tmem26,
Wdr62
